Organism: Homo sapiens
Source: miEAA, KEGG mature

microRNAs (1341):
hsa-let-7a-2-3p, hsa-let-7a-3p, hsa-let-7a-5p, hsa-let-7b-3p, hsa-let-7b-5p, hsa-let-7c-3p, hsa-let-7c-5p, hsa-let-7d-5p, hsa-let-7e-5p, hsa-let-7f-1-3p, hsa-let-7f-2-3p, hsa-let-7f-5p, hsa-let-7g-3p, hsa-let-7g-5p, hsa-let-7i-5p, hsa-miR-1-3p, hsa-miR-100-3p, hsa-miR-101-3p, hsa-miR-103a-2-5p, hsa-miR-103a-3p, hsa-miR-106a-5p, hsa-miR-106b-5p, hsa-miR-107, hsa-miR-10a-3p, hsa-miR-10a-5p,
hsa-miR-10b-3p, hsa-miR-10b-5p, hsa-miR-1179, hsa-miR-1185-1-3p, hsa-miR-1185-2-3p, hsa-miR-1193, hsa-miR-1197, hsa-miR-1200, hsa-miR-1207-5p, hsa-miR-122-5p, hsa-miR-1224-5p, hsa-miR-1226-3p, hsa-miR-1227-3p, hsa-miR-1228-3p, hsa-miR-1228-5p, hsa-miR-1229-3p, hsa-miR-122b-3p, hsa-miR-1233-5p, hsa-miR-1236-3p, hsa-miR-1237-3p, hsa-miR-1238-3p, hsa-miR-124-3p, hsa-miR-124-5p, hsa-miR-1243, hsa-miR-1244,
hsa-miR-1246, hsa-miR-1247-3p, hsa-miR-1248, hsa-miR-1249-5p, hsa-miR-1250-3p, hsa-miR-1251-3p, hsa-miR-1252-3p, hsa-miR-1253, hsa-miR-1255a, hsa-miR-1255b-5p, hsa-miR-1256, hsa-miR-125a-3p, hsa-miR-125a-5p, hsa-miR-125b-1-3p, hsa-miR-125b-5p, hsa-miR-126-3p, hsa-miR-1260a, hsa-miR-1260b, hsa-miR-1264, hsa-miR-1267, hsa-miR-1268a, hsa-miR-1268b, hsa-miR-1270, hsa-miR-1273c, hsa-miR-1273h-3p,
hsa-miR-1275, hsa-miR-1277-5p, hsa-miR-1279, hsa-miR-128-3p, hsa-miR-1281, hsa-miR-1282, hsa-miR-1285-3p, hsa-miR-1285-5p, hsa-miR-1289, hsa-miR-129-1-3p, hsa-miR-129-2-3p, hsa-miR-129-5p, hsa-miR-1292-5p, hsa-miR-1295a, hsa-miR-1296-3p, hsa-miR-1296-5p, hsa-miR-1299, hsa-miR-1301-3p, hsa-miR-1303, hsa-miR-1304-3p, hsa-miR-1304-5p, hsa-miR-1306-5p, hsa-miR-130a-5p, hsa-miR-130b-3p, hsa-miR-130b-5p,
hsa-miR-132-3p, hsa-miR-132-5p, hsa-miR-1321, hsa-miR-1323, hsa-miR-1324, hsa-miR-134-5p, hsa-miR-1343-3p, hsa-miR-1343-5p, hsa-miR-135a-5p, hsa-miR-136-5p, hsa-miR-138-5p, hsa-miR-139-3p, hsa-miR-140-3p, hsa-miR-141-3p, hsa-miR-141-5p, hsa-miR-142-3p, hsa-miR-142-5p, hsa-miR-143-3p, hsa-miR-143-5p, hsa-miR-144-3p, hsa-miR-145-3p, hsa-miR-145-5p, hsa-miR-146a-3p, hsa-miR-146a-5p, hsa-miR-1470,
hsa-miR-148a-3p, hsa-miR-148a-5p, hsa-miR-148b-3p, hsa-miR-149-3p, hsa-miR-149-5p, hsa-miR-152-3p, hsa-miR-152-5p, hsa-miR-153-5p, hsa-miR-1537-5p, hsa-miR-154-3p, hsa-miR-155-5p, hsa-miR-1587, hsa-miR-15a-3p, hsa-miR-15a-5p, hsa-miR-15b-3p, hsa-miR-15b-5p, hsa-miR-16-1-3p, hsa-miR-16-5p, hsa-miR-17-3p, hsa-miR-17-5p, hsa-miR-181a-5p, hsa-miR-181b-3p, hsa-miR-181b-5p, hsa-miR-181c-5p, hsa-miR-181d-5p,
hsa-miR-182-5p, hsa-miR-1827, hsa-miR-183-3p, hsa-miR-183-5p, hsa-miR-185-3p, hsa-miR-185-5p, hsa-miR-186-3p, hsa-miR-186-5p, hsa-miR-187-3p, hsa-miR-188-3p, hsa-miR-188-5p, hsa-miR-18a-3p, hsa-miR-18a-5p, hsa-miR-1909-3p, hsa-miR-190a-3p, hsa-miR-190a-5p, hsa-miR-190b-5p, hsa-miR-1910-3p, hsa-miR-1910-5p, hsa-miR-1913, hsa-miR-1914-3p, hsa-miR-1914-5p, hsa-miR-1915-3p, hsa-miR-1915-5p, hsa-miR-192-3p,
hsa-miR-192-5p, hsa-miR-193b-3p, hsa-miR-194-3p, hsa-miR-194-5p, hsa-miR-195-5p, hsa-miR-196a-5p, hsa-miR-196b-5p, hsa-miR-197-5p, hsa-miR-1976, hsa-miR-199a-3p, hsa-miR-199a-5p, hsa-miR-199b-3p, hsa-miR-19a-3p, hsa-miR-19b-1-5p, hsa-miR-200a-3p, hsa-miR-200b-3p, hsa-miR-200c-3p, hsa-miR-200c-5p, hsa-miR-203a-3p, hsa-miR-203b-5p, hsa-miR-204-3p, hsa-miR-204-5p, hsa-miR-205-5p, hsa-miR-2054, hsa-miR-208a-5p,
hsa-miR-208b-5p, hsa-miR-20a-5p, hsa-miR-20b-5p, hsa-miR-21-3p, hsa-miR-21-5p, hsa-miR-210-3p, hsa-miR-211-3p, hsa-miR-211-5p, hsa-miR-2110, hsa-miR-2113, hsa-miR-2114-3p, hsa-miR-2114-5p, hsa-miR-2115-5p, hsa-miR-2116-5p, hsa-miR-212-3p, hsa-miR-212-5p, hsa-miR-214-3p, hsa-miR-215-3p, hsa-miR-215-5p, hsa-miR-216a-3p, hsa-miR-216b-3p, hsa-miR-218-5p, hsa-miR-219b-3p, hsa-miR-22-5p, hsa-miR-221-3p,
hsa-miR-221-5p, hsa-miR-222-3p, hsa-miR-222-5p, hsa-miR-223-3p, hsa-miR-223-5p, hsa-miR-224-3p, hsa-miR-224-5p, hsa-miR-2276-3p, hsa-miR-23a-3p, hsa-miR-23a-5p, hsa-miR-23b-3p, hsa-miR-23b-5p, hsa-miR-23c, hsa-miR-24-1-5p, hsa-miR-24-3p, hsa-miR-2467-3p, hsa-miR-2467-5p, hsa-miR-25-3p, hsa-miR-25-5p, hsa-miR-2681-3p, hsa-miR-2681-5p, hsa-miR-2682-3p, hsa-miR-26a-5p, hsa-miR-26b-3p, hsa-miR-26b-5p,
hsa-miR-27a-3p, hsa-miR-27b-3p, hsa-miR-27b-5p, hsa-miR-28-5p, hsa-miR-2909, hsa-miR-296-3p, hsa-miR-298, hsa-miR-299-3p, hsa-miR-29a-3p, hsa-miR-29b-3p, hsa-miR-29c-3p, hsa-miR-301a-5p, hsa-miR-301b-5p, hsa-miR-302a-3p, hsa-miR-302a-5p, hsa-miR-302b-3p, hsa-miR-302b-5p, hsa-miR-302c-3p, hsa-miR-302c-5p, hsa-miR-302d-3p, hsa-miR-302d-5p, hsa-miR-302e, hsa-miR-302f, hsa-miR-3064-3p, hsa-miR-3065-5p,
hsa-miR-30a-3p, hsa-miR-30a-5p, hsa-miR-30c-5p, hsa-miR-30d-3p, hsa-miR-30e-3p, hsa-miR-31-3p, hsa-miR-31-5p, hsa-miR-3117-5p, hsa-miR-3125, hsa-miR-3127-5p, hsa-miR-3129-5p, hsa-miR-3130-3p, hsa-miR-3130-5p, hsa-miR-3132, hsa-miR-3133, hsa-miR-3134, hsa-miR-3135b, hsa-miR-3140-3p, hsa-miR-3140-5p, hsa-miR-3144-5p, hsa-miR-3145-3p, hsa-miR-3145-5p, hsa-miR-3148, hsa-miR-3150a-3p, hsa-miR-3150b-3p,
hsa-miR-3151-5p, hsa-miR-3152-3p, hsa-miR-3153, hsa-miR-3154, hsa-miR-3156-3p, hsa-miR-3156-5p, hsa-miR-3157-5p, hsa-miR-3158-3p, hsa-miR-3158-5p, hsa-miR-3160-3p, hsa-miR-3163, hsa-miR-3165, hsa-miR-3166, hsa-miR-3171, hsa-miR-3175, hsa-miR-3177-5p, hsa-miR-3179, hsa-miR-3180, hsa-miR-3180-3p, hsa-miR-3180-5p, hsa-miR-3183, hsa-miR-3184-5p, hsa-miR-3185, hsa-miR-3186-3p, hsa-miR-3187-5p,
hsa-miR-3188, hsa-miR-3189-3p, hsa-miR-3189-5p, hsa-miR-3190-3p, hsa-miR-3190-5p, hsa-miR-3191-3p, hsa-miR-3191-5p, hsa-miR-3192-3p, hsa-miR-3192-5p, hsa-miR-3194-3p, hsa-miR-3196, hsa-miR-3198, hsa-miR-3199, hsa-miR-32-5p, hsa-miR-3201, hsa-miR-3202, hsa-miR-320a-3p, hsa-miR-323a-3p, hsa-miR-323a-5p, hsa-miR-323b-3p, hsa-miR-324-3p, hsa-miR-324-5p, hsa-miR-326, hsa-miR-328-5p, hsa-miR-329-3p,
hsa-miR-330-3p, hsa-miR-330-5p, hsa-miR-331-3p, hsa-miR-335-3p, hsa-miR-335-5p, hsa-miR-337-3p, hsa-miR-338-3p, hsa-miR-338-5p, hsa-miR-339-5p, hsa-miR-33b-3p, hsa-miR-340-3p, hsa-miR-340-5p, hsa-miR-342-3p, hsa-miR-345-3p, hsa-miR-345-5p, hsa-miR-346, hsa-miR-34a-3p, hsa-miR-34a-5p, hsa-miR-34b-5p, hsa-miR-34c-5p, hsa-miR-3529-3p, hsa-miR-3606-3p, hsa-miR-3609, hsa-miR-361-3p, hsa-miR-3612,
hsa-miR-3613-3p, hsa-miR-3613-5p, hsa-miR-3616-3p, hsa-miR-362-3p, hsa-miR-3620-3p, hsa-miR-3620-5p, hsa-miR-3622a-5p, hsa-miR-3622b-5p, hsa-miR-363-3p, hsa-miR-363-5p, hsa-miR-3646, hsa-miR-3652, hsa-miR-3654, hsa-miR-3658, hsa-miR-365a-5p, hsa-miR-365b-5p, hsa-miR-3664-3p, hsa-miR-3664-5p, hsa-miR-3667-3p, hsa-miR-367-3p, hsa-miR-367-5p, hsa-miR-3670, hsa-miR-3672, hsa-miR-3674, hsa-miR-3677-5p,
hsa-miR-3678-3p, hsa-miR-3680-3p, hsa-miR-3681-3p, hsa-miR-3686, hsa-miR-3688-3p, hsa-miR-3689a-5p, hsa-miR-3689b-5p, hsa-miR-3689d, hsa-miR-3689e, hsa-miR-3689f, hsa-miR-3691-3p, hsa-miR-3691-5p, hsa-miR-3692-3p, hsa-miR-370-3p, hsa-miR-3713, hsa-miR-3714, hsa-miR-371a-3p, hsa-miR-371a-5p, hsa-miR-371b-3p, hsa-miR-372-3p, hsa-miR-373-3p, hsa-miR-374a-5p, hsa-miR-374b-3p, hsa-miR-374b-5p, hsa-miR-375-3p,
hsa-miR-376a-3p, hsa-miR-376b-3p, hsa-miR-376b-5p, hsa-miR-376c-3p, hsa-miR-376c-5p, hsa-miR-377-3p, hsa-miR-377-5p, hsa-miR-378a-3p, hsa-miR-378a-5p, hsa-miR-378g, hsa-miR-379-3p, hsa-miR-380-3p, hsa-miR-380-5p, hsa-miR-381-3p, hsa-miR-382-3p, hsa-miR-383-3p, hsa-miR-3910, hsa-miR-3911, hsa-miR-3913-3p, hsa-miR-3915, hsa-miR-3916, hsa-miR-3918, hsa-miR-3919, hsa-miR-3921, hsa-miR-3924,
hsa-miR-3925-5p, hsa-miR-3926, hsa-miR-3927-3p, hsa-miR-3928-3p, hsa-miR-3929, hsa-miR-3934-5p, hsa-miR-3940-3p, hsa-miR-3941, hsa-miR-3942-3p, hsa-miR-3943, hsa-miR-3944-5p, hsa-miR-3975, hsa-miR-3977, hsa-miR-3978, hsa-miR-411-3p, hsa-miR-411-5p, hsa-miR-412-3p, hsa-miR-421, hsa-miR-423-3p, hsa-miR-423-5p, hsa-miR-424-5p, hsa-miR-425-3p, hsa-miR-4251, hsa-miR-4252, hsa-miR-4257,
hsa-miR-4258, hsa-miR-4262, hsa-miR-4263, hsa-miR-4270, hsa-miR-4271, hsa-miR-4272, hsa-miR-4273, hsa-miR-4275, hsa-miR-4276, hsa-miR-4279, hsa-miR-4282, hsa-miR-4284, hsa-miR-4286, hsa-miR-4287, hsa-miR-429, hsa-miR-4290, hsa-miR-4292, hsa-miR-4293, hsa-miR-4294, hsa-miR-4297, hsa-miR-4300, hsa-miR-4301, hsa-miR-4302, hsa-miR-4305, hsa-miR-4306,
hsa-miR-4308, hsa-miR-4309, hsa-miR-431-5p, hsa-miR-4311, hsa-miR-4314, hsa-miR-4316, hsa-miR-4319, hsa-miR-432-3p, hsa-miR-4320, hsa-miR-4323, hsa-miR-4324, hsa-miR-4325, hsa-miR-4327, hsa-miR-4329, hsa-miR-4421, hsa-miR-4422, hsa-miR-4423-3p, hsa-miR-4423-5p, hsa-miR-4428, hsa-miR-4430, hsa-miR-4432, hsa-miR-4433a-3p, hsa-miR-4434, hsa-miR-4436b-3p, hsa-miR-4436b-5p,
hsa-miR-4437, hsa-miR-4438, hsa-miR-4441, hsa-miR-4443, hsa-miR-4444, hsa-miR-4446-3p, hsa-miR-4446-5p, hsa-miR-4447, hsa-miR-4451, hsa-miR-4452, hsa-miR-4455, hsa-miR-4458, hsa-miR-4464, hsa-miR-4468, hsa-miR-4469, hsa-miR-4470, hsa-miR-4471, hsa-miR-4472, hsa-miR-4475, hsa-miR-4476, hsa-miR-4478, hsa-miR-4479, hsa-miR-4480, hsa-miR-4481, hsa-miR-4482-5p,
hsa-miR-4484, hsa-miR-4485-5p, hsa-miR-4486, hsa-miR-4487, hsa-miR-4491, hsa-miR-4492, hsa-miR-4493, hsa-miR-4495, hsa-miR-4496, hsa-miR-4497, hsa-miR-4498, hsa-miR-4499, hsa-miR-449b-3p, hsa-miR-4500, hsa-miR-4501, hsa-miR-4503, hsa-miR-4504, hsa-miR-4505, hsa-miR-450a-2-3p, hsa-miR-450b-3p, hsa-miR-450b-5p, hsa-miR-4510, hsa-miR-4511, hsa-miR-4512, hsa-miR-4513,
hsa-miR-4514, hsa-miR-4516, hsa-miR-451b, hsa-miR-452-3p, hsa-miR-452-5p, hsa-miR-4521, hsa-miR-4522, hsa-miR-4524a-3p, hsa-miR-4524a-5p, hsa-miR-4524b-3p, hsa-miR-4524b-5p, hsa-miR-4525, hsa-miR-4528, hsa-miR-4529-5p, hsa-miR-4530, hsa-miR-4531, hsa-miR-4533, hsa-miR-4534, hsa-miR-4537, hsa-miR-455-3p, hsa-miR-4632-5p, hsa-miR-4635, hsa-miR-4639-3p, hsa-miR-4640-3p, hsa-miR-4643,
hsa-miR-4644, hsa-miR-4645-5p, hsa-miR-4646-5p, hsa-miR-4648, hsa-miR-4649-3p, hsa-miR-4650-3p, hsa-miR-4651, hsa-miR-4652-3p, hsa-miR-4652-5p, hsa-miR-4653-3p, hsa-miR-4653-5p, hsa-miR-4654, hsa-miR-4655-3p, hsa-miR-4656, hsa-miR-4657, hsa-miR-4659a-3p, hsa-miR-4659b-3p, hsa-miR-466, hsa-miR-4660, hsa-miR-4662a-5p, hsa-miR-4663, hsa-miR-4665-5p, hsa-miR-4666a-3p, hsa-miR-4666b, hsa-miR-4667-3p,
hsa-miR-4667-5p, hsa-miR-4668-5p, hsa-miR-4670-3p, hsa-miR-4673, hsa-miR-4675, hsa-miR-4676-5p, hsa-miR-4677-3p, hsa-miR-4677-5p, hsa-miR-4679, hsa-miR-4680-3p, hsa-miR-4683, hsa-miR-4684-5p, hsa-miR-4685-3p, hsa-miR-4685-5p, hsa-miR-4688, hsa-miR-4689, hsa-miR-4690-3p, hsa-miR-4691-3p, hsa-miR-4691-5p, hsa-miR-4692, hsa-miR-4694-3p, hsa-miR-4695-3p, hsa-miR-4695-5p, hsa-miR-4696, hsa-miR-4697-3p,
hsa-miR-4700-5p, hsa-miR-4703-3p, hsa-miR-4705, hsa-miR-4706, hsa-miR-4707-3p, hsa-miR-4708-3p, hsa-miR-4709-3p, hsa-miR-4709-5p, hsa-miR-4710, hsa-miR-4711-3p, hsa-miR-4713-3p, hsa-miR-4714-5p, hsa-miR-4716-3p, hsa-miR-4717-5p, hsa-miR-4720-5p, hsa-miR-4722-3p, hsa-miR-4722-5p, hsa-miR-4723-3p, hsa-miR-4723-5p, hsa-miR-4725-3p, hsa-miR-4725-5p, hsa-miR-4727-5p, hsa-miR-4728-5p, hsa-miR-4730, hsa-miR-4731-5p,
hsa-miR-4732-3p, hsa-miR-4732-5p, hsa-miR-4733-3p, hsa-miR-4735-5p, hsa-miR-4739, hsa-miR-4740-3p, hsa-miR-4741, hsa-miR-4742-3p, hsa-miR-4743-3p, hsa-miR-4745-5p, hsa-miR-4747-5p, hsa-miR-4748, hsa-miR-4749-5p, hsa-miR-4752, hsa-miR-4753-3p, hsa-miR-4753-5p, hsa-miR-4755-3p, hsa-miR-4755-5p, hsa-miR-4756-3p, hsa-miR-4756-5p, hsa-miR-4757-5p, hsa-miR-4758-3p, hsa-miR-4761-5p, hsa-miR-4762-3p, hsa-miR-4763-3p,
hsa-miR-4764-3p, hsa-miR-4768-3p, hsa-miR-4768-5p, hsa-miR-4769-3p, hsa-miR-4769-5p, hsa-miR-4772-3p, hsa-miR-4775, hsa-miR-4777-3p, hsa-miR-4777-5p, hsa-miR-4778-3p, hsa-miR-4778-5p, hsa-miR-4779, hsa-miR-4781-5p, hsa-miR-4782-5p, hsa-miR-4784, hsa-miR-4786-3p, hsa-miR-4786-5p, hsa-miR-4787-5p, hsa-miR-4789-3p, hsa-miR-4789-5p, hsa-miR-4790-3p, hsa-miR-4791, hsa-miR-4793-3p, hsa-miR-4794, hsa-miR-4795-5p,
hsa-miR-4796-3p, hsa-miR-4796-5p, hsa-miR-4797-5p, hsa-miR-4799-3p, hsa-miR-4802-3p, hsa-miR-4802-5p, hsa-miR-483-3p, hsa-miR-483-5p, hsa-miR-484, hsa-miR-485-5p, hsa-miR-486-3p, hsa-miR-486-5p, hsa-miR-487a-3p, hsa-miR-488-3p, hsa-miR-490-3p, hsa-miR-491-5p, hsa-miR-493-5p, hsa-miR-494-3p, hsa-miR-495-3p, hsa-miR-495-5p, hsa-miR-496, hsa-miR-497-3p, hsa-miR-497-5p, hsa-miR-498-5p, hsa-miR-5000-5p,
hsa-miR-5001-3p, hsa-miR-5001-5p, hsa-miR-5002-5p, hsa-miR-5003-3p, hsa-miR-5003-5p, hsa-miR-5006-3p, hsa-miR-5007-3p, hsa-miR-5007-5p, hsa-miR-5008-5p, hsa-miR-500b-3p, hsa-miR-501-3p, hsa-miR-5010-3p, hsa-miR-5010-5p, hsa-miR-5011-3p, hsa-miR-5011-5p, hsa-miR-502-3p, hsa-miR-502-5p, hsa-miR-503-3p, hsa-miR-503-5p, hsa-miR-504-3p, hsa-miR-5047, hsa-miR-505-3p, hsa-miR-505-5p, hsa-miR-506-3p, hsa-miR-506-5p,
hsa-miR-507, hsa-miR-508-5p, hsa-miR-5088-3p, hsa-miR-5088-5p, hsa-miR-5089-5p, hsa-miR-509-3p, hsa-miR-5092, hsa-miR-5093, hsa-miR-5094, hsa-miR-510-3p, hsa-miR-510-5p, hsa-miR-5100, hsa-miR-511-3p, hsa-miR-511-5p, hsa-miR-512-3p, hsa-miR-512-5p, hsa-miR-513a-3p, hsa-miR-513a-5p, hsa-miR-513b-3p, hsa-miR-513c-3p, hsa-miR-513c-5p, hsa-miR-514b-5p, hsa-miR-515-3p, hsa-miR-515-5p, hsa-miR-516b-5p,
hsa-miR-5186, hsa-miR-5187-3p, hsa-miR-5189-3p, hsa-miR-5189-5p, hsa-miR-518c-5p, hsa-miR-518d-5p, hsa-miR-518e-5p, hsa-miR-518f-5p, hsa-miR-5192, hsa-miR-5193, hsa-miR-5194, hsa-miR-5196-5p, hsa-miR-5197-3p, hsa-miR-5197-5p, hsa-miR-519a-3p, hsa-miR-519a-5p, hsa-miR-519b-3p, hsa-miR-519b-5p, hsa-miR-519c-3p, hsa-miR-519c-5p, hsa-miR-519d-3p, hsa-miR-519d-5p, hsa-miR-519e-3p, hsa-miR-519e-5p, hsa-miR-520a-3p,
hsa-miR-520a-5p, hsa-miR-520b-3p, hsa-miR-520c-3p, hsa-miR-520c-5p, hsa-miR-520d-3p, hsa-miR-520e-3p, hsa-miR-520g-3p, hsa-miR-520h, hsa-miR-522-3p, hsa-miR-522-5p, hsa-miR-523-5p, hsa-miR-525-5p, hsa-miR-526a-5p, hsa-miR-526b-3p, hsa-miR-539-3p, hsa-miR-541-3p, hsa-miR-542-3p, hsa-miR-542-5p, hsa-miR-544a, hsa-miR-544b, hsa-miR-545-3p, hsa-miR-545-5p, hsa-miR-548a-3p, hsa-miR-548a-5p, hsa-miR-548ab,
hsa-miR-548ac, hsa-miR-548ad-5p, hsa-miR-548ae-3p, hsa-miR-548ae-5p, hsa-miR-548ah-3p, hsa-miR-548ah-5p, hsa-miR-548aj-3p, hsa-miR-548ak, hsa-miR-548am-3p, hsa-miR-548am-5p, hsa-miR-548an, hsa-miR-548ao-5p, hsa-miR-548ap-5p, hsa-miR-548aq-3p, hsa-miR-548aq-5p, hsa-miR-548ar-3p, hsa-miR-548ar-5p, hsa-miR-548as-3p, hsa-miR-548as-5p, hsa-miR-548at-5p, hsa-miR-548au-5p, hsa-miR-548ax, hsa-miR-548ay-5p, hsa-miR-548az-3p, hsa-miR-548az-5p,
hsa-miR-548b-5p, hsa-miR-548bb-3p, hsa-miR-548bb-5p, hsa-miR-548c-3p, hsa-miR-548c-5p, hsa-miR-548d-3p, hsa-miR-548d-5p, hsa-miR-548e-3p, hsa-miR-548f-3p, hsa-miR-548g-3p, hsa-miR-548h-3p, hsa-miR-548h-5p, hsa-miR-548i, hsa-miR-548j-3p, hsa-miR-548j-5p, hsa-miR-548l, hsa-miR-548n, hsa-miR-548o-5p, hsa-miR-548s, hsa-miR-548t-5p, hsa-miR-548u, hsa-miR-548w, hsa-miR-548x-3p, hsa-miR-548y, hsa-miR-548z,
hsa-miR-550b-2-5p, hsa-miR-550b-3p, hsa-miR-552-5p, hsa-miR-557, hsa-miR-5571-5p, hsa-miR-5579-5p, hsa-miR-558, hsa-miR-5580-3p, hsa-miR-5581-5p, hsa-miR-5582-3p, hsa-miR-5582-5p, hsa-miR-5583-3p, hsa-miR-5584-3p, hsa-miR-5584-5p, hsa-miR-5586-3p, hsa-miR-5588-5p, hsa-miR-5589-3p, hsa-miR-5589-5p, hsa-miR-559, hsa-miR-5590-3p, hsa-miR-5591-5p, hsa-miR-561-3p, hsa-miR-568, hsa-miR-5681a, hsa-miR-5682,
hsa-miR-5685, hsa-miR-5688, hsa-miR-5689, hsa-miR-5690, hsa-miR-5691, hsa-miR-5692a, hsa-miR-5693, hsa-miR-5694, hsa-miR-5695, hsa-miR-5696, hsa-miR-5698, hsa-miR-5699-3p, hsa-miR-5699-5p, hsa-miR-570-3p, hsa-miR-5703, hsa-miR-5704, hsa-miR-5706, hsa-miR-5707, hsa-miR-571, hsa-miR-574-5p, hsa-miR-575, hsa-miR-576-3p, hsa-miR-576-5p, hsa-miR-577, hsa-miR-578,
hsa-miR-5787, hsa-miR-579-3p, hsa-miR-580-3p, hsa-miR-585-3p, hsa-miR-587, hsa-miR-589-5p, hsa-miR-590-3p, hsa-miR-590-5p, hsa-miR-593-3p, hsa-miR-601, hsa-miR-603, hsa-miR-605-3p, hsa-miR-6074, hsa-miR-6077, hsa-miR-6079, hsa-miR-608, hsa-miR-6081, hsa-miR-6083, hsa-miR-6085, hsa-miR-6086, hsa-miR-6089, hsa-miR-6090, hsa-miR-612, hsa-miR-6124, hsa-miR-6126,
hsa-miR-6127, hsa-miR-6128, hsa-miR-6129, hsa-miR-6130, hsa-miR-6132, hsa-miR-6133, hsa-miR-6134, hsa-miR-615-3p, hsa-miR-615-5p, hsa-miR-616-3p, hsa-miR-616-5p, hsa-miR-618, hsa-miR-619-3p, hsa-miR-619-5p, hsa-miR-620, hsa-miR-623, hsa-miR-625-5p, hsa-miR-626, hsa-miR-627-3p, hsa-miR-627-5p, hsa-miR-628-5p, hsa-miR-629-3p, hsa-miR-630, hsa-miR-636, hsa-miR-637,
hsa-miR-638, hsa-miR-640, hsa-miR-642a-5p, hsa-miR-643, hsa-miR-646, hsa-miR-649, hsa-miR-6499-3p, hsa-miR-650, hsa-miR-6501-3p, hsa-miR-6501-5p, hsa-miR-6504-3p, hsa-miR-6505-5p, hsa-miR-6506-5p, hsa-miR-6507-5p, hsa-miR-651-3p, hsa-miR-6511a-5p, hsa-miR-6511b-5p, hsa-miR-6512-3p, hsa-miR-6512-5p, hsa-miR-6514-5p, hsa-miR-6515-3p, hsa-miR-6515-5p, hsa-miR-6516-3p, hsa-miR-6516-5p, hsa-miR-652-5p,
hsa-miR-653-3p, hsa-miR-654-3p, hsa-miR-654-5p, hsa-miR-655-5p, hsa-miR-656-3p, hsa-miR-658, hsa-miR-660-3p, hsa-miR-661, hsa-miR-664a-5p, hsa-miR-664b-3p, hsa-miR-665, hsa-miR-670-3p, hsa-miR-670-5p, hsa-miR-671-5p, hsa-miR-6715b-3p, hsa-miR-6718-5p, hsa-miR-6720-5p, hsa-miR-6721-5p, hsa-miR-6722-3p, hsa-miR-6726-5p, hsa-miR-6727-3p, hsa-miR-6729-3p, hsa-miR-6730-5p, hsa-miR-6731-5p, hsa-miR-6732-3p,
hsa-miR-6732-5p, hsa-miR-6733-3p, hsa-miR-6733-5p, hsa-miR-6734-5p, hsa-miR-6735-5p, hsa-miR-6736-3p, hsa-miR-6738-5p, hsa-miR-6739-3p, hsa-miR-6739-5p, hsa-miR-6740-3p, hsa-miR-6742-3p, hsa-miR-6742-5p, hsa-miR-6743-5p, hsa-miR-6744-3p, hsa-miR-6745, hsa-miR-6746-3p, hsa-miR-6747-3p, hsa-miR-6749-3p, hsa-miR-6750-3p, hsa-miR-6750-5p, hsa-miR-6751-5p, hsa-miR-6752-3p, hsa-miR-6752-5p, hsa-miR-6753-3p, hsa-miR-6754-5p,
hsa-miR-6755-5p, hsa-miR-6756-5p, hsa-miR-6758-3p, hsa-miR-6758-5p, hsa-miR-6759-3p, hsa-miR-676-5p, hsa-miR-6760-5p, hsa-miR-6761-5p, hsa-miR-6763-5p, hsa-miR-6764-3p, hsa-miR-6764-5p, hsa-miR-6765-3p, hsa-miR-6766-5p, hsa-miR-6768-3p, hsa-miR-6768-5p, hsa-miR-6769a-3p, hsa-miR-6769a-5p, hsa-miR-6769b-3p, hsa-miR-6769b-5p, hsa-miR-6770-5p, hsa-miR-6771-3p, hsa-miR-6773-3p, hsa-miR-6777-3p, hsa-miR-6777-5p, hsa-miR-6778-3p,
hsa-miR-6778-5p, hsa-miR-6779-5p, hsa-miR-6780a-3p, hsa-miR-6780a-5p, hsa-miR-6780b-5p, hsa-miR-6781-3p, hsa-miR-6781-5p, hsa-miR-6783-3p, hsa-miR-6784-3p, hsa-miR-6784-5p, hsa-miR-6785-5p, hsa-miR-6787-3p, hsa-miR-6789-3p, hsa-miR-6790-3p, hsa-miR-6791-3p, hsa-miR-6791-5p, hsa-miR-6792-3p, hsa-miR-6792-5p, hsa-miR-6793-3p, hsa-miR-6794-3p, hsa-miR-6794-5p, hsa-miR-6795-5p, hsa-miR-6796-5p, hsa-miR-6797-5p, hsa-miR-6798-3p,
hsa-miR-6798-5p, hsa-miR-6799-5p, hsa-miR-6800-3p, hsa-miR-6801-3p, hsa-miR-6802-3p, hsa-miR-6803-3p, hsa-miR-6803-5p, hsa-miR-6805-3p, hsa-miR-6806-5p, hsa-miR-6807-5p, hsa-miR-6808-5p, hsa-miR-6809-3p, hsa-miR-6810-3p, hsa-miR-6810-5p, hsa-miR-6811-5p, hsa-miR-6812-3p, hsa-miR-6813-5p, hsa-miR-6816-5p, hsa-miR-6817-3p, hsa-miR-6817-5p, hsa-miR-6818-3p, hsa-miR-6818-5p, hsa-miR-6819-3p, hsa-miR-6821-3p, hsa-miR-6821-5p,
hsa-miR-6822-5p, hsa-miR-6823-3p, hsa-miR-6824-3p, hsa-miR-6825-5p, hsa-miR-6827-3p, hsa-miR-6827-5p, hsa-miR-6829-3p, hsa-miR-6829-5p, hsa-miR-6830-3p, hsa-miR-6831-3p, hsa-miR-6831-5p, hsa-miR-6832-3p, hsa-miR-6832-5p, hsa-miR-6833-3p, hsa-miR-6833-5p, hsa-miR-6835-3p, hsa-miR-6835-5p, hsa-miR-6836-5p, hsa-miR-6837-5p, hsa-miR-6838-3p, hsa-miR-6838-5p, hsa-miR-6840-3p, hsa-miR-6841-3p, hsa-miR-6842-5p, hsa-miR-6843-3p,
hsa-miR-6844, hsa-miR-6845-3p, hsa-miR-6846-3p, hsa-miR-6847-5p, hsa-miR-6848-3p, hsa-miR-6849-3p, hsa-miR-6850-3p, hsa-miR-6851-5p, hsa-miR-6852-5p, hsa-miR-6854-5p, hsa-miR-6855-3p, hsa-miR-6856-3p, hsa-miR-6856-5p, hsa-miR-6857-5p, hsa-miR-6858-3p, hsa-miR-6858-5p, hsa-miR-6859-3p, hsa-miR-6859-5p, hsa-miR-6860, hsa-miR-6862-3p, hsa-miR-6864-3p, hsa-miR-6864-5p, hsa-miR-6865-3p, hsa-miR-6866-3p, hsa-miR-6867-3p,
hsa-miR-6867-5p, hsa-miR-6868-3p, hsa-miR-6868-5p, hsa-miR-6869-5p, hsa-miR-6870-5p, hsa-miR-6871-3p, hsa-miR-6872-3p, hsa-miR-6873-3p, hsa-miR-6873-5p, hsa-miR-6875-3p, hsa-miR-6876-3p, hsa-miR-6876-5p, hsa-miR-6877-3p, hsa-miR-6877-5p, hsa-miR-6878-3p, hsa-miR-6878-5p, hsa-miR-6879-3p, hsa-miR-6879-5p, hsa-miR-6880-5p, hsa-miR-6881-3p, hsa-miR-6882-5p, hsa-miR-6883-5p, hsa-miR-6884-3p, hsa-miR-6884-5p, hsa-miR-6885-3p,
hsa-miR-6885-5p, hsa-miR-6886-3p, hsa-miR-6886-5p, hsa-miR-6887-5p, hsa-miR-6888-5p, hsa-miR-6889-5p, hsa-miR-6890-3p, hsa-miR-6890-5p, hsa-miR-6892-5p, hsa-miR-6893-3p, hsa-miR-6893-5p, hsa-miR-6894-5p, hsa-miR-6895-3p, hsa-miR-7-1-3p, hsa-miR-7-2-3p, hsa-miR-7-5p, hsa-miR-708-5p, hsa-miR-7106-3p, hsa-miR-7106-5p, hsa-miR-7107-3p, hsa-miR-7109-5p, hsa-miR-7110-3p, hsa-miR-7110-5p, hsa-miR-7111-3p, hsa-miR-7111-5p,
hsa-miR-7113-3p, hsa-miR-7113-5p, hsa-miR-7114-5p, hsa-miR-7150, hsa-miR-7151-3p, hsa-miR-7152-5p, hsa-miR-7153-3p, hsa-miR-7154-3p, hsa-miR-7156-3p, hsa-miR-7156-5p, hsa-miR-7159-5p, hsa-miR-7160-5p, hsa-miR-7161-3p, hsa-miR-7161-5p, hsa-miR-744-3p, hsa-miR-744-5p, hsa-miR-7515, hsa-miR-758-3p, hsa-miR-759, hsa-miR-762, hsa-miR-764, hsa-miR-765, hsa-miR-766-3p, hsa-miR-766-5p, hsa-miR-767-5p,
hsa-miR-769-3p, hsa-miR-769-5p, hsa-miR-7703, hsa-miR-7704, hsa-miR-7706, hsa-miR-7843-3p, hsa-miR-7843-5p, hsa-miR-7844-5p, hsa-miR-7847-3p, hsa-miR-7849-3p, hsa-miR-7850-5p, hsa-miR-7851-3p, hsa-miR-7852-3p, hsa-miR-7855-5p, hsa-miR-7974, hsa-miR-7977, hsa-miR-8052, hsa-miR-8055, hsa-miR-8056, hsa-miR-8059, hsa-miR-8060, hsa-miR-8062, hsa-miR-8063, hsa-miR-8064, hsa-miR-8066,
hsa-miR-8070, hsa-miR-8071, hsa-miR-8073, hsa-miR-8076, hsa-miR-8081, hsa-miR-8082, hsa-miR-8085, hsa-miR-8087, hsa-miR-8089, hsa-miR-8485, hsa-miR-873-3p, hsa-miR-873-5p, hsa-miR-875-3p, hsa-miR-877-3p, hsa-miR-877-5p, hsa-miR-885-3p, hsa-miR-888-3p, hsa-miR-888-5p, hsa-miR-891a-5p, hsa-miR-891b, hsa-miR-892a, hsa-miR-9-3p, hsa-miR-9-5p, hsa-miR-920, hsa-miR-922,
hsa-miR-924, hsa-miR-92a-2-5p, hsa-miR-92a-3p, hsa-miR-92b-3p, hsa-miR-93-5p, hsa-miR-936, hsa-miR-937-5p, hsa-miR-939-3p, hsa-miR-939-5p, hsa-miR-940, hsa-miR-942-5p, hsa-miR-9500, hsa-miR-96-3p, hsa-miR-98-3p, hsa-miR-98-5p, hsa-miR-99b-5p

microRNA set: Cell adhesion molecules
